Organism: Homo sapiens
Source: miEAA, miRBase Seed family mature

microRNAs (1):
hsa-miR-4752

microRNA set: UGUGGAU
